# autosomal recessive limb-girdle muscular dystrophy type 2M

Organism: Saccharomyces cerevisiae S288C
Source: Alliance of Genome Resources disease annotations
Evidence codes: IEA electronic annotation

An autosomal recessive limb-girdle muscular dystrophy that has material basis in homozygous or compound heterozygous mutation in the gene encoding fukutin (FKTN) on chromosome 9q31.

Associated genes (2):
- MNN14 (Mnn14p): implicated via orthology, IEA based on FKTN (Hsa)
- MNN4 (Mnn4p): implicated via orthology, IEA based on FKTN (Hsa)

Identifier: DOID:0110296
Synonyms: autosomal recessive limb-girdle muscular dystrophy 13; LGMD2M; LGMDR13; limb-girdle muscular dystrophy-dystroglycanopathy, type C4; limb-girdle muscular dystrophy type 2M; MDDGC4
Parent terms: is a autosomal recessive limb-girdle muscular dystrophy
